# GOBP_INTERLEUKIN_1_PRODUCTION

Organism: Mus musculus
Source: MSigDB 2026.2.Mm, GO biological process

interleukin-1 production

Members (125):
Acp5, Ager, Aim2, Anxa1, Apoa1, App, Aqp4, Arg2, Arrb2, Calca, Camp, Casp1, Casp4, Casp8, Ccl19, Ccl20, Ccl3, Ccn1, Ccr5, Ccr7, Cd36, Ceacam1, Chrna7, Clec7a, Cptp,
Cx3cl1, Cx3cr1, Egr1, Elf4, Errfi1, F2r, F2rl1, Ffar1, Ffar4, Foxp1, Fzd5, Gas6, Gbp5, Gdnf, Ghrl, Ghsr, Git1, Gltpd2, Gsdma3, Gsdmd, Gstp1, Gstp2, Gstp3, Havcr2, Hdac1,
Hdac2, Hdac3, Hk1, Hmgb1, Hspb1, Ifi207, Ifnar1, Ifng, Igf1, Ighd, Il16, Il17a, Il1r2, Il6, Inava, Isl1, Jak2, Lgals9, Lilra5, Lpl, Malt1, Mefv, Myd88, Naip5, Nek7,
Nlrc3, Nlrc4, Nlrp10, Nlrp12, Nlrp1a, Nlrp1b, Nlrp3, Nlrp6, Nod1, Nod2, Nr1h4, P2rx7, Panx1, Panx2, Panx3, Pml, Ptger2, Ptger4, Pycard, Rad21, Rela, Ripk2, S100a13, S1pr3, Serpinb1a,
Serpinb1b, Serpinb1c, Serpinb3a, Serpinb3b, Serpinb3c, Serpinb3d, Siglech, Sirpa, Smad3, Spag11a, Sphk1, Stat3, Stmp1, Tlr2, Tlr4, Tlr6, Tlr8, Tmed10, Tnf, Tnfaip3, Trem2, Tyrobp, Usp50, Wnt5a, Zc3h12a

Exact source: GO:0032612
